# Regulation of ornithine decarboxylase (ODC)

Organism: Rattus norvegicus
Source: Reactome, Enrichment Map gene sets
Note: members projected from human orthologs

Genes (38):
Adrm1 Azin1 Nqo1 Oaz1 Oaz2 Oaz3 Odc1 Psma1 Psma2 Psma3 Psma4 Psma5 Psma6 Psma7 Psmb1 Psmb2 Psmb3 Psmb4 Psmb5 Psmb6 Psmb6l1 Psmb7 Psmc1 Psmc2 Psmc3
Psmc4 Psmc5 Psmc6 Psmd1 Psmd11 Psmd12 Psmd13 Psmd14 Psmd2 Psmd3 Psmd6 Psmd7 Psmd8

Identifier: 10185235
